Gene list: Monoamine oxidase A deficiency
Species: Homo sapiens
Database: Enrichr library Rare Diseases AutoRIF ARCHS4 Predictions
Set type: genes associated with a disease
Resource: https://amp.pharm.mssm.edu/geneshot/

Genes (200):
C1QA, SQOR, ARHGEF11, MGAT1, DAAM2, FTL, AGAP3, CTSA, TMEM127, WBP2, RAPGEF1, NUCB1, SPHK1, BCL2L2, CTSD, TP53INP2, CSF1R, SORBS3, ACAP3, LYNX1, PSAP, PPP1R12C, CTSB, PDXK, SELENOP,
CTIF, ARL8A, TPPP, FMNL2, ABR, SLC25A18, ACP2, NFE2L1, FCGRT, OGFR, TMT1A, CTSL, GPRC5B, NACC2, ABHD12, ABCD1, LRP1, ATRN, CST3, NCS1, NDST1, DAGLA, TAOK2, GPR84, TFE3,
LAMP1, MYO9B, GAS7, GJB1, NDRG2, EHD1, SQSTM1, RAB5C, PI4K2A, PLXND1, SEMA6B, TNIP1, SIRPA, ICAM1, CD163, ZCCHC24, SDF4, SLC22A1, PNPLA6, CHMP4B, CEBPB, ALDH4A1, IGSF8, SIGLEC1, FTH1,
TJP2, MGLL, CYP27A1, DNAJC5, TICAM1, EPB41L3, MMP9, MMP19, GSN, BOK, TMBIM1, MINK1, TBC1D9B, CD81, CTSZ, PLD3, ACSM5, MMP14, DRAM1, SEPTIN4, FAM20C, MRAS, ARHGEF2, SLCO2B1, LILRB4,
OSGIN1, FLVCR2, MAOB, DNAJB2, VSIG4, PLAUR, AGPAT3, TF, EPHX1, TEF, GLUD1, PXDC1, TIMP2, MAP7D1, PPARD, ABCA2, ARHGEF10L, NR1H3, ADH1B, ALDH2, STEAP3, C2, TTYH3, SLC15A3, DENND5A,
LGMN, TOM1, FURIN, ACSL1, ENG, IER3, DBNDD2, MSC, BCL3, THRA, SPSB1, TSPAN4, ATXN7L3, C1QC, INF2, GRN, RAB7B, KIAA0930, APOE, PFKFB3, CDC42BPB, TMEM63B, PHLDB1, MAT1A, CREG1,
H6PD, PLEKHO2, TNS3, GAA, SNX9, KIF1C, PC, HTRA1, RAB35, CLPTM1, ACP5, CLCN7, WDR81, RNASE1, VAC14, RASSF4, TRIP10, GNB1, RALGDS, TPCN1, LHFPL2, ZC3H7B, PIP5K1C, NAGLU, MTURN,
NINJ1, AMPD3, MTSS2, MAN2B1, EMILIN2, SRC, METRNL, PLEKHB1, MAFG, RGL1, LILRB5, CD68, MGAT4B, ARHGAP31, TOLLIP, PLEKHM2, CLIP2, C1S, USF2, APOC1, SLC66A2, STAB1, GRINA, MAPKAPK2, ITPK1
